# Human rhinovirus A1 3D

Organism: Homo sapiens
Source: Enrichr library Virus-Host PPI P-HIPSTer 2020
Set type: human proteins that interact, or are predicted to interact, with a virus or viral protein
Resource: http://phipster.org/

Genes (12):
APP CDK2 CUL1 CUL3 ELAVL1 GRB2 H4C1 NPM1 STAT3 TERF2 TP53 YWHAZ
